set
Homo sapiens, Harmonizome dataset GeneRIF Biological Term Annotations

SET nuclear proto-oncogene. The protein encoded by this gene inhibits acetylation of nucleosomes, especially histone H4, by histone acetylases (HAT). This inhibition is most likely accomplished by masking histone lysines from being acetylated, and the consequence is to silence HAT-dependent transcription. The encoded protein is part of a complex localized to the endoplasmic reticulum but is found in the nucleus and inhibits apoptosis following attack by cytotoxic T lymphocytes. This protein can also enhance DNA replication of the adenovirus genome. Several transcript variants encoding different isoforms have been found for this gene. [provided by RefSeq, Oct 2011] (NCBI Entrez Gene Database, 6418)

Set type: biological term
Association: gene-biological term associations from literature-supported statements describing functions of genes
Measurement: association by literature curation

Genes (409):
EGFLAM, NOTCH1, LRRTM3, KMT2E, CYP19A1, RNASE1, RELA, HOXB4, HLA-DRB1, FBP1, PER2, CD4, MTRNR2L10, VWF, SLCO1B1, MIR10A, GOT1, MTA2, MEIS2, GP1BA, MIR155HG, ERCC2, MTRNR2L9, CD8A, BCL2L1,
MTRNR2L5, ERBB2, VIP, IQCB1, NSD1, HLA-C, SLC6A4, KCNK18, CFTR, GNAI2, ANPEP, NME1, KATNIP, SSB, IFNL3, WDR17, TTR, ASNS, ZNF804A, MAOA, ATP1A2, SLC24A2, ERG, TAAR9, ECE2,
PDZK1, TCL1A, TCF3, NKX3-1, NMNAT1, NPM1, CREB3, CBLB, OPTN, IL1A, MS4A2, ALDH2, APOF, GSTP1, FGF21, IDH1, MIR199B, NPRL2, DPY19L2, IDE, CNGA3, KMT5A, MT1X, MIR20A, TPP1,
PKLR, AGO2, PTPA, CHAF1A, MIR155, BRCA1, CFB, GNRHR, ZKSCAN3, CTNND1, UMOD, RRH, SFRP1, SERPINE1, GP1BB, MAPK14, SOX2, E2F1, PSORS1C1, TP53, MAFG, GZMA, NFE2L2, S100A11, GADD45A,
TNFRSF1A, MYC, IL12B, RUNX1, HSPB1, SIM1, TAL1, AGT, FGF1, APOC1, TTN, DUSP5, AOC3, FCRL3, ITGB3, SLC2A9, CREBBP, MIR34A, PTBP1, HELLS, TAAR3P, REL, NR1I3, BIRC5, SP7,
AGAP2, NFKBIA, VDR, SLCO1B3, LYN, CDK1, HSPA7, ALL1, THOC5, CFL1, CLOCK, CDKN1C, ARF4, MYCN, MSI2, AIRE, ALMS1, SOD1, MYOC, ADAM10, KIF2C, ZNF217, URI1, E2F4, SCN5A,
MYO7A, IGLV@, SOX17, ATM, FGFR1, TAB2, ESR2, FAM53B, ITGA2B, IL1B, FGFR3, XBP1, MYH14, PRMT1, CD6, CTLA4, E2F2, PROM1, IL1RN, GRM7, IRAK1, CUL3, HSPA1B, BBC3, TLR1,
PPP2R2B, E2F6, APOA1, MIR106B, CIP2A, MT-ND4, FEN1, BRI3, PAX9, PLCG1, KLF5, LAT, GABRB1, LOXL2, CASP8, MT-ND6, SETD7, NSD3, RHOA, DISC1, SNAI1, NTRK2, LCN1, SETMAR, LTF,
PDE6H, CTNNB1, PCDH15, TSHR, IRF8, SOX9, MTA1, TNFSF10, GALNT12, UMPS, TMEM107, HSPA1L, CD1D, ADGRE5, PICALM, KRAS, ROR1, KIR2DS4, USP9X, CXCL2, KMT2C, FOXO1, MAPK10, ABCB1, PRDX2,
CXCL1, TP63, NOD2, ACHE, SRSF7, LGALS1, SMYD3, CYP7A1, MTOR, HNRNPK, ADRB2, MTRNR2L3, PDGFRB, ALB, TAAR8, DYNC1H1, GPC3, TAAR2, FOXG1, CEP55, PEX19, RARB, NUMA1, SP1, G6PC2,
FOS, P2RY2, F9, GP5, DDC, CDK11B, SMYD2, ICAM1, INS, CYP17A1, PTPN22, CASP3, SIGMAR1, TAAR7P, IGF1, CCNA1, HLA-A, SMARCB1, TAAR4P, AR, APC, MCL1, CSMD1, SPTAN1, CENPE,
VIM, ACVRL1, GRIN2A, CRKL, LYVE1, APIP, IFNG, IGF1R, DZIP3, MTRNR2L7, MTRNR2L2, CCR5, NSD2, WRNIP1, MICU1, RUNX1T1, SEMG1, F10, CRP, CEACAM5, HBB, SET, XCL1, CCL5, PLPP1,
PRKD2, PTGS2, IDS, OPRM1, FGFR2, NHERF1, GAA, CR1, IL6, RBBP5, RPS6KB1, TNF, GNA12, CDKN2A, MACROH2A1, ASCL1, SIM2, PAX3, HIRA, MTRNR2L8, RASSF1, NF2, TAAR1, GBA1, KDM1A,
ATP7B, HSPA1A, HTR2A, NEUROD1, DCLK1, MTRNR2L1, EZH2, PTMA, KRIT1, AICDA, PLA2R1, PPP1CC, KISS1, CLN6, SPA17, CYP1B1, MAF1, GNL3, USB1, KIR3DL1, AKT1, BAHD1, CDH7, MTRNR2L4, CYP2D6,
KIR3DS1, PARP1, PTEN, MXRA5, NFKB1, TLR2, SLC22A11, ASH2L, EIF3F, SRA1, HMGB2, ALPP, FPGT, TNFRSF11B, ADAMTS13, SEMA3C, VEGFA, IFNL1, KMT2D, PLSCR1, GJA1, PRKD1, ADIPOR1, CLCNKB, APP,
ESR1, JUN, KMT2A, HOXC9, COMT, CALB1, EGFR, TAAR5, TCERG1, KDM2A, MIR17, APOE, MET, CHRM3, NOTCH4, YWHAQ, TAAR6, KCNH2, KDR, MTRNR2L6, HLA-B, GNB1, GP9, TNFSF11, MYD88,
MCPH1, AGER, HCP5, CLU, STAT3, BRAP, HPX, MIR146A, CALB2
